inviable after spore germination, without cell division, elongated multinucleate aseptate cell
Schizosaccharomyces pombe, PomBase single-locus phenotype annotations

A phenotype in which a spore germinates to produce an inviable cell that does not divide, is elongated, does not contain a septum, and contains more than one nucleus.

Identifier: FYPO:0003682
Synonyms: inviable after spore germination, multinucleate aseptate elongated cell; inviable after spore germination, undivided elongated multinucleate aseptate cell; inviable following spore germination, without cell division, elongated multinucleate aseptate cell; inviable germinated spore, without cell division, elongated multinucleate aseptate cell; lethal after spore germination, without cell division, elongated multinucleate aseptate cell
Parent terms: is a inviable elongated multinucleate aseptate vegetative cell; is a inviable after spore germination, without cell division, elongated multinucleate cell

Genes whose perturbation gives this phenotype (2):
- rng3 (UCS-domain protein Rng3): rng3::ura4+ (disruption, Not assayed or wild type, microscopy) PMID:10852821
- plo1 (Polo kinase Plo1): plo1delta (deletion, microscopy) PMID:7744248
